Organism: Homo sapiens
Source: DGIdb

Targets (4):
- LPAR4 (lysophosphatidic acid receptor 4): inhibitor; GuideToPharmacology
- LPAR1 (lysophosphatidic acid receptor 1): inhibitor; GuideToPharmacology
- LPAR3 (lysophosphatidic acid receptor 3): inhibitor; GuideToPharmacology
- LPAR2 (lysophosphatidic acid receptor 2): inhibitor; GuideToPharmacology

Compound: AM966
